# anterograde axonal protein transport

Organism: Homo sapiens
Source: SynGO

Annotated genes (2):
- EXOC2 (exocyst complex component 2): PMID 12575951 (intacttissue, confocal, knockout)
- FEZ1 (fasciculation and elongation protein zeta 1): PMID 22451907 (intacttissue, confocal, y2h, generic, knockout, overexpression)

GO term: GO:0099641
